Organism: Caenorhabditis elegans
Source: WormEnrichr library Phenotypes WormBase 2018
Set type: genes associated with a phenotype

Genes (17):
strm-1 hen-1 scd-2 ttbk-4 ogt-1 qui-1 cha-1 che-12 glc-4 21ur-13012 unc-17 npr-39 maco-1 ttbk-3 che-1 D2092.13 daf-37

Set: pheromone induced dauer formation defective WBPhenotype:0000131
